# cytoplasm

Organism: Mus musculus
Source: miEAA, miRPathDB GO Cellular component mature

microRNAs (7):
mmu-miR-1191b-3p, mmu-miR-151-5p, mmu-miR-1960, mmu-miR-3074-1-3p, mmu-miR-369-5p, mmu-miR-378b, mmu-miR-7650-3p
